purine ribonucleoside monophosphate biosynthetic process
Mus musculus, Gene Ontology annotations

The chemical reactions and pathways resulting in the formation of purine ribonucleoside monophosphate, a compound consisting of a purine base linked to a ribose sugar esterified with phosphate on the sugar.

Identifier: GO:0009168
Synonyms: purine ribonucleoside monophosphate anabolism; purine ribonucleoside monophosphate biosynthesis; purine ribonucleoside monophosphate formation; purine ribonucleoside monophosphate synthesis
Parent terms: is a purine nucleoside monophosphate biosynthetic process; is a ribonucleoside monophosphate biosynthetic process; is a purine ribonucleoside monophosphate metabolic process
Child terms with annotated genes: AMP biosynthetic process (15); GMP biosynthetic process (17); IMP biosynthetic process (15); XMP biosynthetic process (8)
Aspect: biological process
Evidence codes: IEA electronic annotation

Genes annotated directly: involved in, IEA (4):
Ada Ampd1 Ampd2 Ampd3

Further genes annotated to more specific terms (19):
Adk, Adsl, Adss1, Adss2, Aprt, Atic, Gart, Gmpr, Gmpr2, Gmps, Hprt1, Impdh1, Impdh2, Nudt2, Paics, Pfas, Pnp, Ppat, Prps2
